# seed maturation

Organism: Arabidopsis thaliana
Source: Gene Ontology annotations
Aspect: biological process
Evidence codes: IBA biological aspect of ancestor; IDA direct assay; IEA electronic annotation; IEP expression pattern; IMP mutant phenotype; ISS sequence or structural similarity

A process in seed development that occurs after embryogenesis by which a quiescent state is established in a seed. Seed maturation is characterized by storage compound accumulation, acquisition of desiccation tolerance, growth arrest and the entry into a dormancy period of variable length that is broken upon germination.

Genes annotated directly (29):
- AATP1 (AAA-ATPase 1): acts upstream of or within, IMP PMID:21359673
- APX6 (ascorbate peroxidase 6): acts upstream of or within, IMP PMID:25049361
- AT1G03890 (RmlC-like cupins superfamily protein): involved in, IDA PMID:12417707; IBA; IEA
- AT1G07750 (RmlC-like cupins superfamily protein): involved in, IEA
- AT2G26130 (RING/U-box protein with C6HC-type zinc finger): acts upstream of or within, IMP PMID:24388521
- AT2G28680 (RmlC-like cupins superfamily protein): involved in, IEA
- AT2G41945 (uncharacterized protein): acts upstream of or within, IMP PMID:27477025
- AT3G48510 (AtIII18x5-like protein): involved in, IMP PMID:36036886
- ATS1: involved in, IEP PMID:11197322
- CHL (chloroplastic lipocalin): involved in, IMP PMID:23837879
- CRA1 (RmlC-like cupins superfamily protein): involved in, IDA PMID:12417707; IBA; IEA
- CRU2 (cruciferin 2): involved in, IDA PMID:12417707; IBA; IEA
- CRU3 (cruciferin 3): involved in, IDA PMID:12417707; IBA; IEA
- HB25 (homeobox protein 25): acts upstream of or within, IMP PMID:24335333
- HDA6 (histone deacetylase 6): acts upstream of or within, IMP PMID:21330492
- HK1 (histidine kinase 1): acts upstream of or within, IMP PMID:18441212
- IDD1 (C2H2-like zinc finger protein): acts upstream of or within, IMP PMID:21571950
- LEC2 (AP2/B3-like transcriptional factor family protein): acts upstream of or within, IMP PMID:18287041
- PKP-ALPHA (Pyruvate kinase family protein): involved in, IMP PMID:17892448; ISS
- PKP-BETA1 (plastidic pyruvate kinase beta subunit 1): involved in, IMP PMID:17557808; IMP PMID:17892448
- PKp3 (plastidial pyruvate kinase 3): involved in, ISS
- RGL3 (RGA-like protein 3): acts upstream of or within, IMP PMID:33793917
- SAG29 (senescence-associated gene 29): involved in, IMP PMID:25794936
- SPD1 (P-loop containing nucleoside triphosphate hydrolases superfamily protein): involved in, IMP PMID:21045120
- SUS2: acts upstream of or within, IMP PMID:20559653 | involved in, IBA
- SUS3 (sucrose synthase 3): acts upstream of or within, IMP PMID:20559653 | involved in, IBA
- SWEET11 (Nodulin MtN3 family protein): involved in, IMP PMID:25794936
- SWEET12 (bidirectional sugar transporter SWEET12-like protein): involved in, IMP PMID:25794936
- TIL (temperature-induced lipocalin): involved in, IMP PMID:23837879

Further genes annotated to more specific terms (41):
- AT3G63210 (mediator of aba-regulated dormancy protein (DUF581))
- AT1G27461 (uncharacterized protein)
- HUB2 (histone mono-ubiquitination 2)
- SLY1 (F-box family protein)
- GPCR (G protein coupled receptor)
- ATCHR12 (SNF2/Brahma-type chromatin-remodeling protein CHR12)
- HAI2 (highly ABA-induced PP2C protein 2)
- DEP (RING/U-box superfamily protein)
- NSP1 (nitrile specifier protein 1)
- ICE1 (basic helix-loop-helix (bHLH) DNA-binding superfamily protein)
- CYP707A1 (cytochrome P450, family 707, subfamily A, polypeptide 1)
- AT3G02860 (zinc ion binding protein)
- GCR1 (G-protein-coupled receptor 1)
- TFIIS (transcript elongation factor IIS)
- HDT4 (histone deacetylase-related / HD-like protein)
- AT4G23050 (PAS domain-containing protein tyrosine kinase family protein)
- NCED5 (nine-cis-epoxycarotenoid dioxygenase 5)
- SMP1
- PER1 (1-cysteine peroxiredoxin 1)
- RGE1 (basic helix-loop-helix (bHLH) DNA-binding superfamily protein)
- HUB1 (histone mono-ubiquitination 1)
- ETR1 (Signal transduction histidine kinase, hybrid-type, ethylene sensor)
- HDA3 (histone deacetylase 3)
- TT12 (MATE efflux family protein)
- ACBP1 (acyl-CoA binding protein 1)
- DOG1 (delay of germination 1)
- AT2G34380 (Putative adipose-regulatory protein (Seipin))
- AT5G16460 (Putative adipose-regulatory protein (Seipin))
- AT1G29760 (Putative adipose-regulatory protein (Seipin))
- AT5G13200 (GRAM domain family protein)
- NCED9 (nine-cis-epoxycarotenoid dioxygenase 9)
- CYP707A2 (cytochrome P450, family 707, subfamily A, polypeptide 2)
- GEA6 (Stress induced protein)
- CHR23 (homeotic protein regulator)
- AT4G11040 (Protein phosphatase 2C family protein)
- M10 (late embryogenesis abundant protein (M10) / LEA protein M10)
- EMB2757 (Transducin/WD40 repeat-like superfamily protein)
- REF6 (relative of early flowering 6)
- AT1G67890 (PAS domain-containing protein tyrosine kinase family protein)
- HD2B (histone deacetylase 2B)
- NSP2 (nitrile specifier protein 2)

Identifier: GO:0010431
Parent terms: is a developmental process involved in reproduction; is a developmental maturation; is a multicellular organismal reproductive process; part of seed development
Child terms with annotated genes: seed dormancy process (42)
